hydroxyproline transport
Pseudomonas aeruginosa PAO1, Gene Ontology annotations

The directed movement of hydroxyproline into, out of or within a cell, or between cells, by means of some agent such as a transporter or pore.

Identifier: GO:0034589
Synonyms: 4-hydroxyproline transport
Parent terms: is a amino acid transport; is a carboxylic acid transport; is a modified amino acid transport
Aspect: biological process
Evidence codes: IGC genomic context; IMP mutant phenotype

Genes annotated directly (4):
- PA1257 (amino acid ABC transporter permease): involved in, IMP PMID:18833300
- PA1258 (ABC transporter permease): involved in, IGC PMID:27145750
- PA1260 (amino acid ABC transporter substrate-binding protein): involved in, IMP PMID:18833300
- PA1256 (amino acid ABC transporter ATP binding protein): involved in, IMP PMID:18833300
